microRNA set: negative regulation of neutrophil activation (GO:1902564)
Species: Homo sapiens
Database: miEAA, GO Annotations mature

microRNAs (1):
- hsa-miR-125a-5p
